Organism: Homo sapiens
Source: Enrichr library PheWeb 2019
Set type: genes mapped to variants associated with a trait
Resource: http://pheweb.sph.umich.edu/

Genes (12):
- SLC12A8 (solute carrier family 12 member 8)
- HS3ST5 (heparan sulfate-glucosamine 3-sulfotransferase 5)
- OTOS (otospiralin)
- DMRTA1 (DMRT like family A1)
- ADGRB3 (adhesion G protein-coupled receptor B3)
- SLC25A33 (solute carrier family 25 member 33)
- RP11-15E18.4
- SPSB1 (splA/ryanodine receptor domain and SOCS box containing 1)
- GPC1 (glypican 1)
- PREP (prolyl endopeptidase)
- ANKS1B (ankyrin repeat and sterile alpha motif domain containing 1B)
- CEP128 (centrosomal protein 128)

Gene set: Spondylolisthesis, congenital
